Gene set: abnormality of the femoral neck
Species: Homo sapiens
Database: Harmonizome dataset GWASdb SNP-Phenotype Associations
Description: An abnormality of the femoral neck (which is the process of bone, connecting the femoral head with the femoral shaft). (Human Phenotype Ontology, HP_0003367)
Link: http://jjwanglab.org/gwasdb/gwasdb2/gwasdb2/go_trait/HP:0003367
Set type: phenotype
Association: gene-phenotype associations by manual GWAS curation
Measurement: genetic association by data aggregation from genome-wide association and other genetic association studies

Genes (70):
- NRCAM (neuronal cell adhesion molecule)
- RTP3 (receptor transporter protein 3)
- LRRC2 (leucine rich repeat containing 2)
- LINGO2 (leucine rich repeat and Ig domain containing 2)
- UMOD (uromodulin)
- TRAPPC9 (trafficking protein particle complex subunit 9)
- HK2 (hexokinase 2)
- SPMIP2 (sperm microtubule inner protein 2)
- PDE4D (phosphodiesterase 4D)
- DOK6 (docking protein 6)
- ACSF3 (acyl-CoA synthetase family member 3)
- CNST (consortin, connexin sorting protein)
- GYPC (glycophorin C (Gerbich blood group))
- PLPPR1 (phospholipid phosphatase related 1)
- CALHM4 (calcium homeostasis modulator family member 4)
- FA2H (fatty acid 2-hydroxylase)
- DLGAP1 (DLG associated protein 1)
- RXFP2 (relaxin family peptide receptor 2)
- ROBO2 (roundabout guidance receptor 2)
- PPARD (peroxisome proliferator activated receptor delta)
- MSRA (methionine sulfoxide reductase A)
- CHL1 (cell adhesion molecule L1 like)
- SGCG (sarcoglycan gamma)
- C12orf42 (chromosome 12 open reading frame 42)
- ADCY8 (adenylate cyclase 8)
- CDH13 (cadherin 13)
- LINC00540 (long independently transcribed non-coding RNA 540)
- RSPO2 (R-spondin 2)
- TESK2 (testis associated actin remodelling kinase 2)
- ADAMTS16 (ADAM metallopeptidase with thrombospondin type 1 motif 16)
- CALCA (calcitonin related polypeptide alpha)
- PACRG (parkin coregulated)
- PTPRT (protein tyrosine phosphatase receptor type T)
- FLJ32955
- BMPER (BMP binding endothelial regulator)
- ABI3BP (ABI family member 3 binding protein)
- RWDD1 (RWD domain containing 1)
- RSPH4A (radial spoke head component 4A)
- PNPLA6 (patatin like domain 6, lysophospholipase)
- RBFOX2 (RNA binding fox-1 homolog 2)
- FOXP1 (forkhead box P1)
- TLN2 (talin 2)
- DNER (delta/notch like EGF repeat containing)
- RHOG (ras homolog family member G)
- TSPAN15 (tetraspanin 15)
- MEGF11 (multiple EGF like domains 11)
- CMTM8 (CKLF like MARVEL transmembrane domain containing 8)
- HTR7 (5-hydroxytryptamine receptor 7)
- GSTM1 (glutathione S-transferase mu 1)
- SGCD (sarcoglycan delta)
- CREB5 (cAMP responsive element binding protein 5)
- RBFOX1 (RNA binding fox-1 homolog 1)
- RRBP1 (ribosome binding protein 1)
- DENND1A (DENN domain containing 1A)
- LRBA (LPS responsive beige-like anchor protein)
- KPNA5 (karyopherin subunit alpha 5)
- TCF7L1 (transcription factor 7 like 1)
- CDCP1 (CUB domain containing protein 1)
- HNF1B (HNF1 homeobox B)
- PDZRN4 (PDZ domain containing ring finger 4)
- ROR1 (ROR family WNT receptor 1)
- GOLM1 (golgi membrane protein 1)
- SMG6 (SMG6 nonsense mediated mRNA decay factor)
- PRKCB (protein kinase C beta)
- BNC2 (basonuclin zinc finger protein 2)
- KCNAB2 (potassium voltage-gated channel subfamily A regulatory beta subunit 2)
- PLCE1 (phospholipase C epsilon 1)
- KAT2B (lysine acetyltransferase 2B)
- RAI14 (retinoic acid induced 14)
- LTF (lactotransferrin)
